# calcium import into the mitochondrion

Organism: Drosophila melanogaster
Source: Gene Ontology annotations
Aspect: biological process
Evidence codes: IBA biological aspect of ancestor; IEA electronic annotation; IMP mutant phenotype; ISM sequence model; NAS non-traceable author statement; TAS traceable author statement

A process in which a calcium ion (Ca2+) is transported from the cytosol into the mitochondrial matrix.

Genes annotated directly (5):
- CG4704 (uncharacterized protein): involved in, IBA; IEA
- EMRE (Essential MCU regulator): involved in, IMP PMID:31042479; NAS PMID:31042479; IEA; IBA
- MCU (Mitochondrial calcium uniporter): involved in, IMP PMID:27568554; IMP PMID:31042479; NAS PMID:31042479; IBA; 1 more
- MICU1 (Mitochondrial calcium uptake 1): involved in, IMP PMID:27568554; NAS PMID:31042479; TAS PMID:31042479; IBA; 1 more
- MICU3 (Mitochondrial calcium uptake 3): involved in, NAS PMID:31042479; TAS PMID:31042479; IBA; IEA

Shown not to apply (1):
- CG43321 (uncharacterized protein): involved in, ISM

Complexes and other annotated entities (1):
- Mitochondrial calcium uniporter complex: involved in, NAS PMID:31042479

Identifier: GO:0036444
Synonyms: calcium ion transmembrane import into mitochondrion; mitochondrial calcium uptake
Parent terms: is a mitochondrial calcium ion transmembrane transport
